GO term: metaphase/anaphase transition of meiosis I
Species: Rattus norvegicus
Database: Gene Ontology annotations
Description: The cell cycle process in which a cell progresses from metaphase to anaphase as part of meiosis I.
Identifier: GO:1990949
Synonyms: meiosis I metaphase/anaphase transition
Parent terms: is a metaphase/anaphase transition of meiotic cell cycle; is a meiosis I cell cycle process
Aspect: biological process
Evidence codes: IEA electronic annotation; ISO sequence orthology; ISS sequence or structural similarity

Genes annotated directly (1):
- Cdc20 (cell division cycle 20): involved in, ISS; IEA; ISO
